Organism: Homo sapiens
Source: Harmonizome dataset Pathway Commons Protein-Protein Interactions
Set type: interacting protein
Association: protein-protein associations from low-throughput or high-throughput protein-protein interaction data
Measurement: association by data aggregation

Genes (1):
NRF1

Gene list: PDE7A
phosphodiesterase 7A. The protein encoded by this gene belongs to the cyclic nucleotide phosphodiesterase (PDE) family, and PDE7 subfamily. This PDE hydrolyzes the second messenger, cAMP, which is a regulator and mediator of a number of cellular responses to extracellular signals. Thus, by regulating the cellular concentration of cAMP, this protein plays a key role in many important physiological processes. Alternatively spliced transcript variants encoding different isoforms have been described for this gene. [provided by RefSeq, Jul 2011] (NCBI Entrez Gene Database, 5150)
Link: http://www.ncbi.nlm.nih.gov/gene/5150
